GO term: regulation of cholesterol import
Species: Gallus gallus
Database: Gene Ontology annotations
Description: Any process that modulates the rate, frequency or extent of cholesterol import. Cholesterol import is the directed movement of cholesterol into a cell or organelle.
Identifier: GO:0060620
Parent terms: is a regulation of cholesterol transport
Regulates: regulates cholesterol import
Child terms with annotated genes: negative regulation of cholesterol import (1)
Aspect: biological process
Evidence codes: IEA electronic annotation

Genes annotated directly (1):
- LAMTOR1 (late endosomal/lysosomal adaptor, MAPK and MTOR activator 1): involved in, IEA

Further genes annotated to more specific terms (1):
- ADIPOQ (adiponectin, C1Q and collagen domain containing)
